Myoclonic epilepsy of Lafora
Homo sapiens, Harmonizome dataset Reactome Pathways 2014

Link: http://www.reactome.org/PathwayBrowser/#/R-HSA-3785653
Set type: pathway

Genes (258):
MDH1, PCK2, SLC2A5, GALK1, CHST7, NUP54, SLC37A4, HSPG2, G6PC1, KHK, KERA, PGM1, TPI1, GYG2, B3GNT3, NUP62, ST3GAL4, B3GNT7, NDST3, PPP1R3C, TPR, ALDOC, NUP107, CSPG5, HAS2,
GCK, NUP35, GPC6, HMMR, GLB1L, HEXA, LCT, NAGLU, CHST11, AMY1B, GXYLT2, G6PC2, GPC1, SLC5A4, B3GNT2, PRELP, TALDO1, NDST1, CHST15, HS3ST2, PFKFB2, GCKR, CHP1, GXYLT1, EXT1,
TREH, HS6ST3, SLC25A13, PPP2R1A, PHKG2, HS3ST6, LUM, DSEL, PRPS2, PFKL, SLC2A3, PPP2R1B, PYGM, AAAS, NUP93, PYGL, PGK1, RAE1, G6PC3, EPM2A, PAPSS2, PGLS, CHST5, MDH2, SEH1L,
FBP2, CHPF, GPI, EXT2, GBE1, G6PD, HK3, PRPS1L1, SDC2, PCK1, OGN, SGSH, CHPF2, UBA52, SDC1, PYGB, SLC5A1, HS3ST3B1, GALE, SLC9A1, B4GALT6, HS6ST2, NUP37, NUP133, GYG1,
AGRN, HYAL1, SLC25A11, AMY1A, SLC25A1, STAB2, GPC3, PPP2R5D, CHST13, UBC, SDC3, SI, GYS1, HYAL3, LYVE1, GAPDHS, NUP155, HK2, RPS27A, HAS3, NUP214, PFKM, PHKA2, FMOD, CSGALNACT1,
HYAL2, TKT, B3GAT1, FBP1, NUP160, HS2ST1, SLC2A1, B3GNT1, PPP2CA, ST3GAL6, B3GAT3, ENO2, B3GAT2, CHSY3, AMY2B, B4GALT7, GNS, HS6ST1, VCAN, B3GNT4, B4GALT1, IDUA, ALDOA, DSE, GALT,
SLC35B2, GOT1, SLC25A12, ABCC5, MGAM, SDC4, NUP50, NCAN, GPC4, UST, PC, NUP98, CHST6, GPC2, GAPDH, CALM1, GYS2, CHST1, NUP88, PRKACB, NUP58, RPE, B4GALT4, AGL, PRKACG,
ST3GAL2, HPSE, CHSY1, RPIA, DCN, PKM, PGAM1, CHST12, HPSE2, PFKFB3, SLC2A4, SLC2A2, PHKB, UGP2, ENO1, ENO3, NUP205, CD44, SLC35B3, NUP210, HS3ST5, PHKG1, NUP153, CSGALNACT2, HAS1,
ACAN, GUSB, CSPG4, PFKP, OMD, CHST9, SLC35D2, B4GALT5, NDST2, AMY2A, PRKACA, PKLR, GLCE, PGM2, CHST3, UBB, NUP85, PHKA1, NDST4, PAPSS1, BCAN, HS3ST1, SLC5A3, ST3GAL1, SLC25A10,
CHST2, POM121, NUP43, NHLRC1, NUP42, BGN, B4GALT2, PFKFB4, GOT2, RANBP2, ALDOB, HK1, SLC5A2, PGD, ST3GAL3, HS3ST4, HS3ST3A1, IDS, CHST14, NUP188, SLC5A9, PGAM2, GLB1, GPC5, SLC26A1,
ARSB, B3GALT6, B4GALT3, PPP2CB, HEXB, PFKFB1, PRPS1, SLC26A2
